# Progenitor cell, Skin

Organism: Homo sapiens
Source: CellMarker 2.0
Tissue: Skin
Condition: normal

Marker genes (3):
- EPCAM (epithelial cell adhesion molecule): experiment (PMID 23952781)
- NCAM2 (neural cell adhesion molecule 2): experiment (PMID 23952781)
- PROM1 (prominin 1): experiment (PMID 23952781)

Papers: Human skin-derived stem cells as a novel cell source for in vitro hepatotoxicity screening of pharmaceuticals. Stem cells and development 2013 (PMID 23952781)
